GO term: GID complex
Species: Danio rerio
Database: Gene Ontology annotations
Description: A protein complex with ubiquitin ligase activity that, in Saccharomyces cerevisiae, is involved in proteasomal degradation of fructose-1,6-bisphosphatase (FBPase) and phosphoenolpyruvate carboxykinase during the transition from gluconeogenic to glycolytic growth conditions. It appears to play a broader role in cellular homeostasis and development in other species.
Identifier: GO:0034657
Synonyms: C-terminal to LisH complex; CTLH complex
Parent terms: is a ubiquitin ligase complex
Aspect: cellular component
Evidence codes: IBA biological aspect of ancestor

Genes annotated directly (3):
- maea (macrophage erythroblast attacher, E3 ubiquitin ligase): part of, IBA
- ranbp10 (RAN binding protein 10): part of, IBA
- ranbp9 (RAN binding protein 9): part of, IBA
